Regulator: Tal2 (T cell acute lymphocytic leukemia 2)
Species: Mus musculus
Database: RegNetwork

Targets (3):
Lmo1, Lmo3, Runx1t1
